Organism: Homo sapiens
Source: Harmonizome dataset HuGE Navigator Gene-Phenotype Associations
Set type: phenotype
Association: gene-phenotype associations by automated GWAS curation
Measurement: genetic association by text-mining

Genes (32):
AFF2, ALDH5A1, APOE, BDNF, C9orf72, CCKAR, CDH13, CHRFAM7A, CHRM2, CHRNA3, CHRNA5, CHRNA7, CHRNB4, CNR1, COMT, DAOA, DRD2, DRD4, DTNBP1, FMR1, GRIN2A, GRIN2B, GRM7, IL1B, MTHFR,
PRNP, SCN1A, SLC6A3, SLC6A4, SOAT1, TARDBP, WWC1

Set: Wechsler Scales
